Curated gene-disease associations, Comparative Toxicogenomics Database
Organism: Homo sapiens
Each line gives the genes, then the name.

HNRNPA1 (OMIM 615424); HNRNPA2B1 (OMIM 615422); VCP (PMID 25884947) -> Inclusion Body Myopathy With Early-Onset Paget Disease And Frontotemporal Dementia
GNE (PMID 12473780) -> Inclusion body myopathy autosomal recessive
IKBKG (OMIM 308300) -> Incontinentia Pigmenti
SCN9A (OMIM 243000) -> Indifference to Pain, Congenital, Autosomal Recessive
SMN1 (PMID 27111068); TRPM7 (PMID 30770447) -> Infant Death
FKBP5 (PMID 25115650); TGFB1 (PMID 29483653) -> Infant, Newborn, Diseases
ACE (PMID 14657821) -> Infant, Premature, Diseases
ARX (OMIM 308350); HCN1 (PMID 24747641) -> Infantile Epileptic-Dyskinetic Encephalopathy
PRRT2 (OMIM 602066) -> Infantile convulsions and paroxysmal choreoathetosis, familial
CSF3 (PMID 15135374); PRL (PMID 718334) -> Infarction
ATG16L1 (OMIM 611081) -> Inflammatory Bowel Disease 10
ABCB1 (OMIM 612244) -> Inflammatory Bowel Disease 13
IRF5 (OMIM 612245) -> Inflammatory Bowel Disease 14
IL23R (OMIM 612261) -> Inflammatory Bowel Disease 17
IRGM (OMIM 612278) -> Inflammatory Bowel Disease 19
IL10RB (OMIM 612567) -> Inflammatory Bowel Disease 25, Autosomal Recessive
IL10RA (OMIM 613148) -> Inflammatory Bowel Disease 28, Autosomal Recessive
MX1 (PMID 178595) -> Influenza in Birds
HINT1 (PMID 22961002) -> Inherited Peripheral Neuropathy
ITPA (OMIM 613850) -> Inosine Triphosphatase Deficiency
PRNP (OMIM 600072) -> Insomnia, Fatal Familial
IGF1 (OMIM 608747) -> Insulin-Like Growth Factor I Deficiency
IGF1R (OMIM 270450) -> Insulin-Like Growth Factor I, Resistance To
MEN1 (PMID 17961653) -> Insulinoma
IL2RA (OMIM 606367) -> Interleukin 2 Receptor, Alpha, Deficiency of
COL11A1 (PMID 17999364) -> Intervertebral Disc Displacement
TTC7A (OMIM 243150) -> Intestinal Atresia, Multiple
SLC26A9 (PMID 22466613); SLC6A14 (PMID 22466613); SLC9A3 (PMID 22466613) -> Intestinal Obstruction
IFNA2 (PMID 12810204); NOS1 (PMID 18030227); NOS3 (PMID 18030227) -> Intestinal Perforation
STK11 (PMID 18311138) -> Intestinal Polyposis
CLMP (OMIM 615237) -> Intestinal Pseudo-Obstruction
NCF1 (PMID 19381132) -> Intracranial Aneurysm
IL6 (OMIM 108010); KRAS (OMIM 108010) -> Intracranial Arteriovenous Malformations
PLAT (PMID 7482654, 8427107); PLAU (PMID 9403446) -> Intracranial Embolism and Thrombosis
F7 (PMID 20370756) -> Intracranial Hemorrhage, Traumatic
SLC4A10 (PMID 18165320) -> Intracranial Hypertension
PLAT (PMID 8678742); SERPINC1 (PMID 6636041); VWF (PMID 3111251) -> Intracranial Thrombosis
CXCL8 (PMID 11280320) -> Intractable Pain
CDKN1C (PMID 22634751) -> Intrauterine Growth Retardation, Metaphyseal Dysplasia, Adrenal Hypoplasia Congenita, And Genital Anomalies
CBLIF (OMIM 261000) -> Intrinsic Factor Deficiency
